# PVM

Organism: Caenorhabditis elegans
Source: Alliance of Genome Resources curated wild-type expression

Neuron class of one neuron, posterior ventral microtuble cell, touch receptor.

Genes expressed here (85):
- mec-10 (Degenerin mec-10): (Nematoda Life Stage, in situ reporter) PMID:7509039
- mec-6 (Mechanosensory abnormality protein 6): (Nematoda Life Stage, in situ reporter) PMID:12478294
- cct-4 (T-complex protein 1 subunit delta): (Nematoda Life Stage, in situ reporter) PMID:12124626
- nssp-76 (Activin_recp domain-containing protein): (Nematoda Life Stage, in situ reporter) PMID:12124626
- tba-1 (Tubulin alpha chain): (Nematoda Life Stage, immunohistochemistry) PMID:7742369; (Nematoda Life Stage, in situ reporter) PMID:8589736; 1 more
- mir-234 (ncRNA): (3-fold embryo Ce, in situ reporter) PMID:31200102; (adult Ce, in situ reporter) PMID:31200102; 2 more
- C03A3.3 (Metallo-beta-lactamase domain-containing protein): (Nematoda Life Stage, in situ reporter) PMID:12124626
- lin-29 (C2H2-type domain-containing protein;Zinc finger transcription factor lin-29): (Nematoda Life Stage, expression assay) PMID:30599092
- ceh-38 (Homeobox protein ceh-38;One cut domain family member): (L4 larva Ce, in situ reporter) PMID:32814896
- nck-1 (NCK (Non-Catalytic region of tyrosine Kinase) adaptor protein family): (Nematoda Life Stage, in situ reporter) PMID:21443870
- mec-7 (Tubulin beta-1 chain): (Nematoda Life Stage, immunohistochemistry) PMID:8187641; (Nematoda Life Stage, immunohistochemistry) PMID:7983175; 3 more
- rhgf-2 (DH domain-containing protein): (Nematoda Life Stage, in situ reporter) PMID:22363657
- goa-1 (Guanine nucleotide-binding protein G(o) subunit alpha): (Nematoda Life Stage, in situ reporter) PMID:7886454
- mec-2 (Band 7 domain-containing protein;Mechanosensory protein 2): (Nematoda Life Stage, in situ reporter) PMID:15530389; (Nematoda Life Stage, in situ reporter) PMID:7477350; 1 more
- vab-3 (Paired box protein 6 homolog): (L4 larva Ce, in situ reporter) PMID:32814896
- mig-5 (Segment polarity protein dishevelled homolog mig-5): (Nematoda Life Stage, in situ reporter) PMID:16899238
- ceh-88 (Homeobox domain-containing protein): (L4 larva Ce, in situ reporter) PMID:32814896
- baz-2 (Bromodomain adjacent to zinc finger domain protein 2): (Nematoda Life Stage, in situ reporter) PMID:10850666
- scc-1 (Sister chromatid cohesion protein 1): (Nematoda Life Stage, immunohistochemistry) PMID:12808038
- ceh-39 (Homeobox protein ceh-39): (L4 larva Ce, in situ reporter) PMID:32814896
- egl-46 (Transcription factor egl-46): (Nematoda Life Stage, in situ reporter) PMID:11274062
- unc-97 (LIM domain-containing protein unc-97): (Nematoda Life Stage, in situ reporter) PMID:9885243
- mec-17 (Alpha-tubulin N-acetyltransferase 1;N-acetyltransferase domain-containing protein): (Nematoda Life Stage, in situ reporter) PMID:12124626
- ahr-1 (Aryl hydrocarbon receptor protein 1): (Nematoda Life Stage, in situ reporter) PMID:15136141; (Nematoda Life Stage, in situ reporter) PMID:30291162
- unc-36 (Voltage-dependent calcium channel unc-36): (Nematoda Life Stage, in situ reporter) PMID:16838374
- flp-20 (FMRF-Like Peptide): (Nematoda Life Stage, in situ reporter) PMID:15236235; (Nematoda Life Stage, in situ reporter) PMID:33378642
- pat-6 (Paralyzed arrest at two-fold protein 6): (Nematoda Life Stage, in situ reporter) PMID:12781130
- mtd-1 (Protein mtd-1): (Nematoda Life Stage, in situ reporter) PMID:12385749
- unc-69 (Short coiled-coil protein;Short coiled-coil protein homolog): (Nematoda Life Stage, in situ reporter) PMID:16725058
- nlp-69 (Neuropeptide-Like Protein): (Nematoda Life Stage, in situ reporter) PMID:22087002
- zyg-8 (Serine/threonine-protein kinase zyg-8): (Nematoda Life Stage, immunohistochemistry) PMID:22956537
- ceh-58 (Homeobox domain-containing protein): (L4 larva Ce, expression assay) PMID:32814896
- lin-4 (ncRNA): (Nematoda Life Stage, in situ reporter) PMID:22692424
- unc-8 (Degenerin unc-8): (Nematoda Life Stage, in situ reporter) PMID:9010209
- chdp-1 (Calponin homology domain-containing protein): (fully-elongated embryo Ce, in situ reporter) PMID:27415421; (larva Ce, in situ reporter) PMID:27415421; 1 more
- lgc-37 (Ligand-Gated ion Channel): (Nematoda Life Stage, in situ reporter) PMID:22087002; (Nematoda Life Stage, in situ reporter) PMID:27740909
- egl-21 (Carboxypeptidase E): (Nematoda Life Stage, in situ reporter) PMID:12657671
- mec-4 (Degenerin mec-4): (Nematoda Life Stage, immunohistochemistry) PMID:8655580; (Nematoda Life Stage, in situ reporter) PMID:9735371
- ceh-30 (Homeobox protein ceh-30): (L4 larva Ce, in situ reporter) PMID:32814896
- zag-1 (Zinc finger E-box-binding homeobox protein zag-1): (Nematoda Life Stage, in situ reporter) PMID:30291162
- catp-8 (putative manganese-transporting ATPase catp-8): (Nematoda Life Stage, expression assay) PMID:34197450
- mig-10 (Abnormal cell migration protein 10): (Nematoda Life Stage, in situ reporter) PMID:16563765
- elp-1 (Echinoderm microtubule-associated protein-like elp-1;HELP domain-containing protein): (Nematoda Life Stage, in situ reporter) PMID:19014691
- cct-2 (T-complex protein 1 subunit beta): (Nematoda Life Stage, in situ reporter) PMID:12124626
- unc-53 (Adapter protein unc-53;Calponin-homology (CH) domain-containing protein): (Nematoda Life Stage, in situ reporter) PMID:12091307
- flp-8 (FMRF-Like Peptide): (Nematoda Life Stage, in situ reporter) PMID:33378642; (Nematoda Life Stage, in situ reporter) PMID:15236235; 2 more
- madd-2 (E3 ubiquitin-protein ligase TRIM9): (Nematoda Life Stage, in situ reporter) PMID:20627078
- ceh-74 (Homeobox domain-containing protein): (L4 larva Ce, in situ reporter) PMID:32814896
- mpz-1 (PDZ domain-containing protein): (Nematoda Life Stage, in situ reporter) PMID:16890216
- gar-1 (G-protein coupled receptors family 1 profile domain-containing protein;putative muscarinic acetylcholine receptor gar-1): (Nematoda Life Stage, in situ reporter) PMID:11032868
- frpr-12 (G-protein coupled receptors family 1 profile domain-containing protein): (Nematoda Life Stage, in situ reporter) PMID:34741504
- top-1 (DNA topoisomerase 1): (Nematoda Life Stage, in situ reporter) PMID:22452997
- ani-1 (Anillin-like protein 1): (Nematoda Life Stage, in situ reporter) PMID:25843030
- zfh-2 (Zinc Finger and Homeobox;Zinc finger homeobox protein 4;Zinc finger protein): (L4 larva Ce, expression assay) PMID:32814896
- ceh-41 (Homeobox domain-containing protein): (L4 larva Ce, in situ reporter) PMID:32814896
- ceh-48 (One cut domain family member): (L4 larva Ce, in situ reporter) PMID:32814896
- pdfr-1 (Calcitonin receptor-like protein 1): (Nematoda Life Stage, in situ reporter) PMID:23143519
- unc-32 (V-type proton ATPase 116 kDa subunit a 1): (Nematoda Life Stage, in situ reporter) PMID:11110798
- cam-1 (Tyrosine-protein kinase receptor cam-1): (Nematoda Life Stage, in situ reporter) PMID:10556063
- unc-40 (Netrin receptor unc-40): (Nematoda Life Stage, in situ reporter) PMID:26148345
- ceh-20 (Homeobox protein ceh-20): (L4 larva Ce, expression assay) PMID:32814896
- ceh-18 (Homeobox protein ceh-18;POU domain protein): (L4 larva Ce, in situ reporter) PMID:32814896
- tiam-1 (DH domain-containing protein): (Nematoda Life Stage, in situ reporter) PMID:22570618
- frpr-4 (G-protein coupled receptors family 1 profile domain-containing protein): (adult Ce, in situ reporter) PMID:26571132; (larva Ce, in situ reporter) PMID:26571132
- pag-3 (Zinc finger protein GFI1 homolog pag-3): (Nematoda Life Stage, in situ reporter) PMID:9169852
- mec-19 (uncharacterized protein): (Nematoda Life Stage, in situ reporter) PMID:22087002
- acr-23 (Acetylcholine receptor monepantel-1;Betaine receptor acr-23): (Nematoda Life Stage, in situ reporter) PMID:24212673
- unc-62 (Homeobox protein unc-62): (L4 larva Ce, in situ reporter) PMID:32814896
- inx-7 (Innexin;Innexin-7): (Nematoda Life Stage, in situ reporter) PMID:19621339
- kal-1 (WAP-type 'four-disulfide core): (Nematoda Life Stage, in situ reporter) PMID:11493519; (Nematoda Life Stage, in situ reporter) PMID:11983919
- ceh-21 (Homeobox protein ceh-21): (L4 larva Ce, in situ reporter) PMID:32814896
- ceh-100 (Homeobox domain-containing protein): (L4 larva Ce, expression assay) PMID:32814896
- exc-7 (RRM domain-containing protein): (newly molted young adult hermaphrodite Ce, expression assay) PMID:32550450
- ceh-82 (Homeobox domain-containing protein): (L4 larva Ce, in situ reporter) PMID:32814896
- unc-86 (Transcription factor unc-86): (Nematoda Life Stage, immunohistochemistry) PMID:2257628; (L4 larva Ce, expression assay) PMID:32814896; 1 more
- lin-14 (Protein lin-14): (Nematoda Life Stage, in situ reporter) PMID:22692424
- pat-4 (Integrin-linked protein kinase homolog pat-4): (Nematoda Life Stage, in situ reporter) PMID:12015115
- ceh-44 (Homeobox protein cut-like ceh-44): (L4 larva Ce, expression assay) PMID:32814896
- gab-1 (Gamma-aminobutyric acid receptor subunit beta): (Nematoda Life Stage, in situ reporter) PMID:22087002; (Nematoda Life Stage, in situ reporter) PMID:27740909
- egl-3 (Neuroendocrine convertase 2): (Nematoda Life Stage, immunohistochemistry) PMID:11717360
- mec-3 (Mechanosensory protein 3): (Nematoda Life Stage, in situ reporter) PMID:26547238; (Nematoda Life Stage, in situ reporter) PMID:2576011; 2 more
- pkc-1 (Protein kinase C;Protein kinase C-like 1B): (Nematoda Life Stage, immunohistochemistry) PMID:8132661
- lin-41 (Protein lin-41): (Nematoda Life Stage, expression assay) PMID:35622497
- ceh-14 (LIM/homeobox protein ceh-14): (Nematoda Life Stage, in situ reporter) PMID:23608457
- ceh-89 (Homeodomain-only protein): (L4 larva Ce, expression assay) PMID:32814896

Identifier: WBbt:0004086
Parent terms: is a touch receptor neuron; is a posterior lateral left ganglion
Child terms with annotated genes: QL.paa nucleus (1)
